Gene list: GOBP_HYDROGEN_SULFIDE_METABOLIC_PROCESS
Species: Homo sapiens
Database: MSigDB 2026.2.Hs, GO biological process
Description: hydrogen sulfide metabolic process
Exact source: GO:0070813

Members (6):
CBS, CTH, ENSG00000274276, MIR21, MPST, SP1
